# MCMR

Organism: Caenorhabditis elegans
Source: Alliance of Genome Resources curated wild-type expression

Right cell of MCM neuron class.

Genes expressed here (2):
- pdf-1 (Pigment dispersing factor homolog pdf-1): (Nematoda Life Stage, in situ reporter) PMID:26469050
- acc-2 (Acetylcholine-gated chloride channel subunit acc-2): (Nematoda Life Stage, in situ reporter) PMID:33378642

Identifier: WBbt:0008614
Parent terms: is a MCM
